# elongated cell with abolished shmoo formation

Organism: Schizosaccharomyces pombe
Source: PomBase single-locus phenotype annotations

A cell morphology phenotype in which a cell is elongated, and does not form a mating projection under conditions that normally induce shmooing.

Genes whose perturbation gives this phenotype (60):
- atg5 (autophagy-associated protein Atg5): atg5delta (deletion, microscopy) PMID:28410370
- msn5 (karyopherin): msn5delta (deletion, microscopy) PMID:28410370
- cfh4 (chitin synthase regulatory factor): cfh4delta (deletion, microscopy) PMID:28410370
- vms1 (protein Vms1): vms1delta (deletion, microscopy) PMID:28410370
- mms1 (E3 ubiquitin ligase complex subunit Mms1): mms1delta (deletion, microscopy) PMID:28410370
- trp663 (TRP-like ion channel protein): trp663delta (deletion, microscopy) PMID:28410370
- atl1 (alkyltransferase-like protein Atl1): atl1delta (deletion, microscopy) PMID:28410370
- SPOM_SPAC25B8.11 (transcription factor): SPAC25B8.11delta (deletion, microscopy) PMID:28410370
- SPOM_SPCC736.13 (dehydrogenase): SPCC736.13delta (deletion, microscopy) PMID:28410370
- rps1102 (40S ribosomal protein uS17): rps1102delta (deletion, microscopy) PMID:28410370
- pdi2 (ER protein disulfide isomerase Pdi2): pdi2delta (deletion, microscopy) PMID:28410370
- rud3 (golgin protein Rud3): rud3delta (deletion, microscopy) PMID:28410370
- mug93 (TPR repeat-containing protein): mug93delta (deletion, microscopy) PMID:28410370
- nth1 (DNA endonuclease III): nth1delta (deletion, microscopy) PMID:28410370
- rip1 (ubiquinol--cytochrome-c reductase catalytic subunit Rip1): rip1delta (deletion, microscopy) PMID:28410370
- etf2 (electron transfer flavoprotein alpha subunit): etf2delta (deletion, microscopy) PMID:28410370
- fub1 (PI31 proteasome inhibitor domain-containing protein): fub1delta (deletion, microscopy) PMID:28410370
- SPOM_SPAC11D3.06 (MatE family transporter): SPAC11D3.06delta (deletion, microscopy) PMID:28410370
- SPOM_SPAC12B10.01C (ubiquitin-protein ligase E3): hul6delta (deletion, microscopy) PMID:28410370
- hri2 (eIF2 alpha kinase Hri2): hri2delta (deletion, microscopy) PMID:28410370
- SPOM_SPBC800.11 (inosine-uridine-preferring nucleoside hydrolase): SPBC800.11delta (deletion, microscopy) PMID:28410370
- mss116 (ATP-dependent RNA helicase Mss116): mss116delta (deletion, microscopy) PMID:28410370
- ksp1 (serine/threonine protein kinase Ksp1): ksp1delta (deletion, microscopy) PMID:28410370
- elp3 (elongator complex histone acetyltransferase subunit Elp3): elp3delta (deletion, microscopy) PMID:28410370
- SPOM_SPAC11D3.15 (ATP-hydrolizing 5-oxoprolinase): oxp1delta (deletion, microscopy) PMID:28410370
- cid11 (poly(A) polymerase Cid11): cid11delta (deletion, microscopy) PMID:28410370
- rhp14 (DNA repair protein): rhp14delta (deletion, microscopy) PMID:28410370
- alb1 (ribosome biogenesis protein Alb1): alb1delta (deletion, microscopy) PMID:28410370
- SPOM_SPAC15A10.07 (uncharacterized protein): SPAC15A10.07delta (deletion, microscopy) PMID:28410370
- liz1 (plasma membrane pantothenate transmembrane transporter Liz1): liz1delta (deletion, microscopy) PMID:28410370
- ssr3 (SWI/SNF and RSC complex subunit Ssr3): ssr3delta (deletion, microscopy) PMID:28410370
- SPOM_SPAC17G6.03 (phosphoprotein phosphatase): efn3delta (deletion, microscopy) PMID:28410370
- clr2 (SHREC complex subunit Clr2): clr2delta (deletion, microscopy) PMID:28410370
- did4 (ESCRT-III subunit protein DID4): did4delta (deletion, microscopy) PMID:28410370
- ntp1 (alpha,alpha-trehalase Ntp1): ntp1delta (deletion, microscopy) PMID:28410370
- nup37 (nucleoporin): nup37delta (deletion, microscopy) PMID:28410370
- pzh1 (serine/threonine protein phosphatase Pzh1): pzh1delta (deletion, microscopy) PMID:28410370
- tsc2 (Rheb GAP, tuberin Tsc2): tsc2delta (deletion, microscopy) PMID:28410370
- ppk13 (serine/threonine protein kinase Ppk13): ppk13delta (deletion, microscopy) PMID:28410370
- pqr1 (ubiquitin-protein ligase E3): pqr1delta (deletion, microscopy) PMID:28410370
- ebp1 (protein Ebp1): ebp1delta (deletion, microscopy) PMID:28410370
- ubr1 (N-end-recognizing protein, UBR ubiquitin-protein ligase E3 Ubr1): ubr1delta (deletion, microscopy) PMID:28410370
- git3 (G-protein-coupled receptor Git3): git3delta (deletion, microscopy) PMID:28410370
- SPOM_SPBC19G7.18C (uncharacterized protein): mrx17delta (deletion, microscopy) PMID:28410370
- rpl3001 (60S ribosomal protein eL30): rpl3001delta (deletion, microscopy) PMID:28410370
- dmc1 (RecA family recombinase DMC1): dmc1delta (deletion, microscopy) PMID:28410370
- SPOM_SPBC16C6.01C (lysine methyltransferase): SPBC16C6.01cdelta (deletion, microscopy) PMID:28410370
- imp1 (importin alpha family nuclear import signal receptor adaptor Imp1): imp1delta (deletion, microscopy) PMID:28410370
- abc2 (ATP-binding cassette glutathione S-conjugate transporter Abc2): abc2delta (deletion, microscopy) PMID:28410370
- epe1 (Jmjc domain-containing protein Epe1): epe1delta (deletion, microscopy) PMID:28410370
- SPOM_SPAPB1A11.02 (esterase/lipase): SPAPB1A11.02delta (deletion, microscopy) PMID:28410370
- pfl9 (DIPSY family glycoprotein): pfl9delta (deletion, microscopy) PMID:28410370
- cyp3 (cyclophilin family peptidyl-prolyl cis-trans isomerase Cyp3): cyp3delta (deletion, microscopy) PMID:28410370
- exo5 (mitochondrial single stranded DNA specific 5'-3' exodeoxyribonuclease Exo5.2;single-strand DNA-specific 5'-3' exodeoxyribonuclease Exo5): exo5delta (deletion, microscopy) PMID:28410370
- vps20 (ESCRT-III subunit protein VPS20): vps20delta (deletion, microscopy) PMID:28410370
- ade3 (phosphoribosylformylglycinamidine synthase Ade3): ade3delta (deletion, microscopy) PMID:28410370
- SPOM_SPBC685.03 (uncharacterized protein): SPBC685.03delta (deletion, microscopy) PMID:28410370
- fmt1 (methionyl-tRNA formyltransferase Fmt1): fmt1delta (deletion, microscopy) PMID:28410370
- pfd5 (prefoldin subunit 5): pfd5delta (deletion, microscopy) PMID:28410370
- SPOM_SPBC16H5.12C (uncharacterized protein): SPBC16H5.12cdelta (deletion, microscopy) PMID:28410370

Identifier: FYPO:0006012
Synonyms: elongated cell with abolished shmoo formation during nitrogen starvation
Parent terms: is a abolished shmoo formation; is a elongated cell during nitrogen starvation
